Organism: Homo sapiens
Source: ChEA3 tissue library, fibroblast
Content: genes co-expressed with the factor in samples of this tissue

Co-expressed genes (300):
ZNF699 RP11-73B8.2 OR2L13 MSH6 ZFP30 BNIP3P30 ESCO2 VN1R88P SKP2 ZNF479 ZNF723 DHRS2 SLC9A3P2 LIFR MSH2 OR7E19P ZNF841 ZNF492 AC004004.2 NUP155 BNIP3P35 ZNF607 ZNF733P FRG2EP SFTA3
OR7H1P UBTFL3 NKX2-1 AACSP1 CLPTM1L H2AC19 TOPBP1 ADARB1 BNIP3P31 FOXN2 C1QL4 ZNF676 DEK LRPPRC FTCD RP11-453E17.4 MARK2P11 RP13-254B10.1 RP5-1042K10.12 H2BC18 CEP192 FIGNL1 RNMT MAPK9 USP37
H2BC27P H2AZ2 ZNF679 ZNF714 LMNB2 CCDC144NL TEX19 ARFGEF2 WDR74 TRIP13 TMPO SMCHD1 AGGF1P1 PRKCE H2AC11 AGGF1P2 ZNF730 RP11-553K23.2 PCLO H1-2 THAP12P8 MCM2 ZNF727 MCFD2 PPP4R1
CCT5 ZNF729 TOP2A H3C10 CLK3P2 STOX1 NUCKS1 ZNF680P1 H2BC8 MRGBP DIDO1 AHCTF1 AC002310.11 ICE1 MPP7 TOP3A POLQ H2AC13 H1-4 H2BC11 ADAM20 H3C3 TTI1 CH17-53B9.2 MTMR12
ZNF542P LMNB1 ZNF738 H3C12 RP11-561N12.2 SNAPC1 THADA ZNF354B TRIO ZNF849P ZNF736 BACH1 AC092664.1 UHRF1 BRIP1 CENPI MEIOB SPAG5 ZNF98 ZNF638 KNTC1 MELK CCNF IL7R LONRF2P1
RP11-10F11.3 UHMK1 POLA1 OR2X1P CSE1L FBXO11 NUP153 AURKA BCHE MIMS1 H2BC12 NSD2 DNAH11 MCM7 VN1R85P CBX3 WDR76 HLTF H3C8 ANLN NEIL3 GON4L YTHDF1 PPM1B SLF2
LMBRD2 OTULIN SLFN11 HELZ2 DYRK1A DNAJC9 MYBL2 FANCI NSUN2 KLHL11 ZNF470 PRKAA1 H2BC9 RPRD1B RBL1 RP1-34B20.21 SUMO2P1 MED13 TASOR2 ERBIN H2BC5 EIF3B AC013461.1 TUBB4BP2 STAU1
TRAPPC10 H3C15 H3C14 H1-5 RFC5 ZNF354C ATP11B PSG9 H3C7 DOCK2 DNAJC5 SPATA31C2 STARD7 ARPP19 MCM3AP GID8 LSM14B SUZ12 RP5-1132H15.3 RP11-290L1.7 GFRA1 ETF1 RP11-740C1.2 FBXW11 PGAM5
MCM3 RP11-440D17.2 H2AC16 BNIP3P29 ECT2 TAF2 TCFL5 H2BC12L PURB ZNF257 H2BC17 CIP2A KIF11 RCC1 CDCA7L RACGAP1 SUPT16H FAM91A1 UBA2 CENPO GMPS UBE2SP1 KIF4A CCT6A OGFR
DPY19L1 H4C2 HASPIN KIF22 NRIP1 TK1 ZNF431 H3C2 SRSF1 H2BC10 WWC1 CADM4 CENPA ANAPC1 PRC1 RRP1B PDS5A KIF14 CPLANE1 CEP55 RLIM ALYREF MCMBP XPO6 H2BC4
HAUS6 PPP4R2 ERCC6L EXO1 USP1 PTMAP3 H3C1 CTD-2012B7.1 XPO1 URB2 NKX2-8 CLEC4A ZNF850 SP3 PRKDC MGAT5B UBE2SP2 ZNF566 RP11-941H19.2 RP1-203P18.1 FBXO45 TAOK1 CMTR1 PANK3 SDC4
RTEL1 FOXG1 UBE2QL1 ZNF460 NUFIP2 LHX2 ARL6IP1 H2AC8 ATP13A3 VN2R19P SART3 TOMM70 KRT80 RP11-359H18.2 MIER3 ITCH REV1 OR2L8 ZNF433 H1-3 WAPL SMC2 RP5-1097F14.1 H2AC6 RPL21P136

Transcription factor: ZNF45 (zinc finger protein 45)
